Organism: Drosophila melanogaster
Source: Alliance of Genome Resources disease annotations
Evidence codes: IEA electronic annotation

Associated genes (44):
- Opa1: marker via orthology, IEA based on Opa1 (Rno)
- IKKbeta (I-kappaB kinase beta): implicated via orthology, IEA based on Chuk (Rno), Ikbkb (Rno)
- vis (vismay): marker via orthology, IEA based on Tgif1 (Rno)
- srl (spargel): marker via orthology, IEA based on Ppargc1a (Rno)
- tsr (twinstar): marker via orthology, IEA based on Cfl1 (Rno)
- mTor (mechanistic Target of rapamycin): implicated via orthology, IEA based on Mtor (Rno)
- Tengl3 (Testis EndoG-Like 3): marker via orthology, IEA based on Endog (Rno)
- Dif (Dorsal-related immunity factor): implicated via orthology, IEA based on Relb (Rno)
- slbo (slow border cells): marker via orthology, IEA based on CEBPB (Hsa)
- Hsp83 (Heat shock protein 83): marker via orthology, IEA based on Hsp90ab1 (Rno)
- Dg (Dystroglycan): marker via orthology, IEA based on Dag1 (Rno)
- cact (cactus): marker via orthology, IEA based on Nfkbia (Rno)
- fabp (fatty acid binding protein): marker via orthology, IEA based on Fabp4 (Rno)
- Tengl1 (Testis EndoG-Like 1): marker via orthology, IEA based on Endog (Rno)
- Tim23 (Translocase of inner mitochondrial membrane 23): marker via orthology, IEA based on Timm23 (Rno)
- eIF2Bepsilon (eukaryotic translation initiation factor 2B subunit epsilon): implicated via orthology, IEA based on Eif2b5 (Rno)
- CycG (Cyclin G): marker via orthology, IEA based on Ccng1 (Rno)
- Dh44-R1 (Diuretic hormone 44 receptor 1): implicated via orthology, IEA based on Crhr2 (Rno)
- myo (myoglianin): marker via orthology, IEA based on Mstn (Rno)
- achi (achintya): marker via orthology, IEA based on Tgif1 (Rno)
- Marf (Mitochondrial assembly regulatory factor): marker via orthology, IEA based on Mfn2 (Rno)
- tomboy20 (tomboy20): marker via orthology, IEA based on Tomm20 (Rno)
- foxo (forkhead box, sub-group O): marker via orthology, IEA based on Foxo4 (Rno)
- Nedd4 (Nedd4): marker via orthology, IEA based on Nedd4 (Rno)
- CG11658 (uncharacterized protein): implicated via orthology, IEA based on Fbxo32 (Rno)
- homer (homer): marker via orthology, IEA based on Homer2 (Rno)
- Dark (Death-associated APAF1-related killer): marker via orthology, IEA based on Apaf1 (Rno)
- Tengl2 (Testis EndoG-Like 2): marker via orthology, IEA based on Endog (Rno)
- Tom20 (Translocase of outer membrane 20): marker via orthology, IEA based on Tomm20 (Rno)
- fzo (fuzzy onions): marker via orthology, IEA based on Mfn2 (Rno)
- Fis1 (Fission, mitochondrial 1): marker via orthology, IEA based on Fis1 (Rno)
- CtsL4 (Cathepsin L4): marker via orthology, IEA based on Ctsl (Rno)
- CG3632 (uncharacterized protein): marker via orthology, IEA based on Mtmr4 (Rno)
- Dys (Dystrophin): marker via orthology, IEA based on Dmd (Rno)
- blw (bellwether): marker via orthology, IEA based on Atp5f1a (Rno)
- Scgalpha (Sarcoglycan alpha): marker via orthology, IEA based on Sgca (Rno)
- S6k (Ribosomal protein S6 kinase): marker via orthology, IEA based on Rps6kb1 (Rno)
- AIF (Apoptosis inducing factor): marker via orthology, IEA based on Aifm1 (Rno)
- Ak1 (Adenylate kinase 1): marker via orthology, IEA based on Ak1 (Rno)
- Hsf (Heat shock factor): implicated via orthology, IEA based on Hsf1 (Rno)
- Spn28Dc (Serpin 28Dc): marker via orthology, IEA based on Serpine1 (Rno)
- CtsL1 (Cathepsin L1): marker via orthology, IEA based on Ctsl (Rno)
- Ras85D (Ras oncogene at 85D): marker via orthology, IEA based on Kras (Rno)
- Tengl4 (Testis EndoG-Like 4): marker via orthology, IEA based on Endog (Rno)

Further genes annotated to more specific terms (5):
- sktl (skittles)
- mfr (misfire)
- CG6938 (uncharacterized protein)
- kar (karmoisin)
- CG13001 (uncharacterized protein)

Disease: muscular atrophy
Derangement in size and number of muscle fibers occurring with aging, reduction in blood supply, or following immobilization, prolonged weightlessness, malnutrition, and particularly in denervation.
Identifier: DOID:767
Synonyms: amyotrophia; muscle atrophies; Muscle Atrophy; muscle wasting; Muscular Atrophies; Neurogenic Muscular Atrophies
Parent terms: is a myopathy; is a Neuromuscular Manifestations; is a Atrophy
Child terms with annotated genes: Allan-Herndon-Dudley syndrome (1); lethal congenital contracture syndrome 3 (1); Wieacker-Wolff syndrome (1); Miyoshi muscular dystrophy (2)
